Organism: Homo sapiens
Source: DisGeNET, all sources
Class: Disease or Syndrome

Score 0.3 or more (6):
- COL2A1 (collagen type II alpha 1 chain)
- COL11A1 (collagen type XI alpha 1 chain)
- COL9A3 (collagen type IX alpha 3 chain)
- LOXL3 (lysyl oxidase like 3)
- COL9A2 (collagen type IX alpha 2 chain)
- COL11A2 (collagen type XI alpha 2 chain)

Score below 0.1, mostly text-mined (22):
- COL9A1 (collagen type IX alpha 1 chain)
- BMP4 (bone morphogenetic protein 4)
- CEACAM5 (CEA cell adhesion molecule 5)
- CNR1 (cannabinoid receptor 1)
- CTNNB1 (catenin beta 1)
- LRP2 (LDL receptor related protein 2)
- MLH1 (mutL homolog 1)
- MT-CO2 (mitochondrially encoded cytochrome c oxidase II)
- CEACAM6 (CEA cell adhesion molecule 6)
- PLXNA2 (plexin A2)
- PTGS2 (prostaglandin-endoperoxide synthase 2)
- RPS6KA3 (ribosomal protein S6 kinase A3)
- SULT2A1 (sulfotransferase family 2A member 1)
- TECTA (tectorin alpha)
- THBS1 (thrombospondin 1)
- WRN (WRN RecQ like helicase)
- ZAP70 (zeta chain of T cell receptor associated protein kinase 70)
- CXCR4 (C-X-C motif chemokine receptor 4)
- KLF4 (KLF transcription factor 4)
- FJX1 (four-jointed box kinase 1)
- MYP10 (myopia 10)
- MTCO2P12 (MT-CO2 pseudogene 12)

Disease: Stickler syndrome, type 1
UMLS: C2020284
